Organism: Homo sapiens
Source: Harmonizome dataset HMDB Metabolites of Enzymes
Set type: metabolite
Association: protein-metabolite associations by manual literature curation
Measurement: association by literature curation

Genes (34):
APOA1 APOA4 APOA5 APOB APOC3 APOE CD36 CEL CES1 CETP CPT1A CPT1B CPT2 DGAT1 DGAT2 LIPA LIPC LIPE LIPF LIPG LPL MGLL MOGAT1 MOGAT2 MOGAT3
MTTP P4HB PLB1 PNLIP PNLIPRP1 PNLIPRP2 PNPLA3 PNPLA4 SLC27A1

Set: TG(22:2(13Z,16Z)/18:3(6Z,9Z,12Z)/18:3(9Z,12Z,15Z))
Link: http://www.hmdb.ca/metabolites/HMDB54504
